GO term: regulation of natural killer cell proliferation
Species: Mus musculus
Database: Gene Ontology annotations
Description: Any process that modulates the frequency, rate or extent of natural killer cell proliferation.
Identifier: GO:0032817
Synonyms: regulation of NK cell proliferation
Parent terms: is a regulation of natural killer cell activation; is a regulation of lymphocyte proliferation
Regulates: regulates natural killer cell proliferation
Child terms with annotated genes: positive regulation of natural killer cell proliferation (11)
Aspect: biological process
Evidence codes: IEA electronic annotation; ISO sequence orthology; ISS sequence or structural similarity

Genes annotated directly (2):
- Lep (leptin): involved in, ISS; IEA; ISO
- Ptpn22 (protein tyrosine phosphatase, non-receptor type 22 (lymphoid)): involved in, ISS; ISO

Further genes annotated to more specific terms (11):
- Il23a (interleukin 23, alpha subunit p19)
- Il12rb2 (interleukin 12 receptor, beta 2)
- Stat5b (signal transducer and activator of transcription 5B)
- Il12a (interleukin 12a)
- Jak2 (Janus kinase 2)
- Tyk2 (tyrosine kinase 2)
- Cd244a (CD244 molecule A)
- Il12rb1 (interleukin 12 receptor, beta 1)
- Il12b (interleukin 12b)
- Il15 (interleukin 15)
- Il18 (interleukin 18)
